absorption of visible light (GO:0016038)
Homo sapiens, miEAA, GO Annotations indirect mature

microRNAs (2):
- hsa-miR-146a-5p
- hsa-miR-21-5p
